Organism: Mus musculus
Source: miEAA, GO Annotations indirect mature

microRNAs (24):
- mmu-miR-1194
- mmu-miR-122-5p
- mmu-miR-1298-5p
- mmu-miR-15a-5p
- mmu-miR-24-3p
- mmu-miR-26a-5p
- mmu-miR-26b-5p
- mmu-miR-3068-5p
- mmu-miR-3077-3p
- mmu-miR-3089-5p
- mmu-miR-3104-3p
- mmu-miR-3106-5p
- mmu-miR-3471
- mmu-miR-3473c
- mmu-miR-3475-3p
- mmu-miR-3961
- mmu-miR-493-3p
- mmu-miR-5114
- mmu-miR-5133
- mmu-miR-546
- mmu-miR-592-5p
- mmu-miR-669n
- mmu-miR-883a-3p
- mmu-miR-883b-3p

microRNA set: prenyltransferase activity (GO:0004659)
